interleukin-9 binding
Homo sapiens, Gene Ontology annotations

Binding to interleukin-9.

Identifier: GO:0019983
Synonyms: IL-9 binding
Parent terms: is a growth factor binding; is a cytokine binding
Aspect: molecular function
Evidence codes: IBA biological aspect of ancestor

Genes annotated directly (1):
- IL9R (interleukin 9 receptor): enables, IBA
